Organism: Homo sapiens
Source: Enrichr library Rummagene kinases
Set type: gene sets mined from supplementary tables of open-access papers
Resource: https://rummagene.com/

Genes (83):
- ACSL3 (acyl-CoA synthetase long chain family member 3)
- ADIPOR2 (adiponectin receptor 2)
- ARHGAP26 (Rho GTPase activating protein 26)
- ARRDC2 (arrestin domain containing 2)
- ATOH8 (atonal bHLH transcription factor 8)
- ATP7B (ATPase copper transporting beta)
- B4GALT1 (beta-1,4-galactosyltransferase 1)
- BAIAP2 (BAR/IMD domain containing adaptor protein 2)
- BID (BH3 interacting domain death agonist)
- CA4 (carbonic anhydrase 4)
- CD9 (CD9 molecule)
- CDK14 (cyclin dependent kinase 14)
- CLMN (calmin)
- COL25A1 (collagen type XXV alpha 1 chain)
- CORO2B (coronin 2B)
- CREB5 (cAMP responsive element binding protein 5)
- CSRNP1 (cysteine and serine rich nuclear protein 1)
- CTSH (cathepsin H)
- CYP4B1 (cytochrome P450 family 4 subfamily B member 1)
- DDIT4 (DNA damage inducible transcript 4)
- DENND3 (DENN domain containing 3)
- DOCK9 (dedicator of cytokinesis 9)
- DYNC2I1 (dynein 2 intermediate chain 1)
- EGFR (epidermal growth factor receptor)
- ELMO1 (engulfment and cell motility 1)
- EPB41L2 (erythrocyte membrane protein band 4.1 like 2)
- EPB41L5 (erythrocyte membrane protein band 4.1 like 5)
- ESYT2 (extended synaptotagmin 2)
- F2RL3 (F2R like thrombin or trypsin receptor 3)
- FKBP5 (FKBP prolyl isomerase 5)
- FLT1 (fms related receptor tyrosine kinase 1)
- FLVCR2 (FLVCR choline and putative heme transporter 2)
- GALNT18 (polypeptide N-acetylgalactosaminyltransferase 18)
- GRAMD4 (GRAM domain containing 4)
- GRB10 (growth factor receptor bound protein 10)
- HBA1 (hemoglobin subunit alpha 1)
- HBA2 (hemoglobin subunit alpha 2)
- IGSF9B (immunoglobulin superfamily member 9B)
- IL18R1 (interleukin 18 receptor 1)
- INPP1 (inositol polyphosphate-1-phosphatase)
- IRAK3 (interleukin 1 receptor associated kinase 3)
- ITGA10 (integrin subunit alpha 10)
- KCNB1 (potassium voltage-gated channel subfamily B member 1)
- KIAA1549 (KIAA1549)
- KLF12 (KLF transcription factor 12)
- KLF9 (KLF transcription factor 9)
- LDLRAD4 (low density lipoprotein receptor class A domain containing 4)
- LMBR1 (limb development membrane protein 1)
- LPL (lipoprotein lipase)
- LRRC8A (leucine rich repeat containing 8 VRAC subunit A)
- LSS (lanosterol synthase)
- MN1 (MN1 proto-oncogene, transcriptional regulator)
- MTUS1 (microtubule associated scaffold protein 1)
- NAV2 (neuron navigator 2)
- NECAB1 (N-terminal EF-hand calcium binding protein 1)
- NETO1 (neuropilin and tolloid like 1)
- NINJ2 (ninjurin 2)
- NPPA (natriuretic peptide A)
- NPPB (natriuretic peptide B)
- PAQR5 (progestin and adipoQ receptor family member 5)
- PDZD2 (PDZ domain containing 2)
- PRSS23 (serine protease 23)
- RADIL (Rap associating with DIL domain)
- RASL10A (RAS like family 10 member A)
- REPS2 (RALBP1 associated Eps domain containing 2)
- RNF115 (ring finger protein 115)
- RPGR (retinitis pigmentosa GTPase regulator)
- RYBP (RING1 and YY1 binding protein)
- SH3RF3 (SH3 domain containing ring finger 3)
- SLC16A6 (solute carrier family 16 member 6)
- STK39 (serine/threonine kinase 39)
- TACC1 (transforming acidic coiled-coil containing protein 1)
- TAMALIN (trafficking regulator and scaffold protein tamalin)
- TIMP3 (TIMP metallopeptidase inhibitor 3)
- TMCC3 (transmembrane and coiled-coil domain family 3)
- TMEM132C (transmembrane protein 132C)
- TMEM233 (transmembrane protein 233)
- TNNT3 (troponin T3, fast skeletal type)
- UMODL1 (uromodulin like 1)
- VEGFA (vascular endothelial growth factor A)
- WNK1 (WNK lysine deficient protein kinase 1)
- YPEL1 (yippee like 1)
- ZBTB8A (zinc finger and BTB domain containing 8A)

Gene set: PMC9528698-NIHMS1835045-supplement-Supp Table 35 4.xlsx-TTN control-Gene TTN
Study: PMC9528698
